microRNA set: Tars2
Species: Mus musculus
Database: miEAA, miRTarBase mature

microRNAs (13):
- mmu-miR-1192
- mmu-miR-1195
- mmu-miR-1199-5p
- mmu-miR-139-5p
- mmu-miR-28b
- mmu-miR-28c
- mmu-miR-3082-5p
- mmu-miR-3089-5p
- mmu-miR-326-3p
- mmu-miR-330-5p
- mmu-miR-495-3p
- mmu-miR-5135
- mmu-miR-706
